Basolateral amygdalar nucleus, ventral part
Mus musculus (genes given as human orthologs), Harmonizome dataset Allen Brain Atlas Adult Mouse Brain Tissue Gene Expression Profiles

Set type: tissue
Association: gene-tissue associations by differential expression of gene across tissues
Measurement: gene expression by in situ hybridization

High expression (844):
MARCHF9, BCL2L2, ALG14, LSM12, MEIG1, ZNF395, MPST, FNDC4, EIF2AK3, L2HGDH, ACTG1, EIF4EBP2, NIFK, CIMIP6, EPB42, SBSN, EXOC7, PCSK9, CFAP276, CPLX4, PRR3, ACVR2A, OLFM1, GINS3, TMEM39B,
ROR1, NACC1, EFTUD2, CBR4, LYPD1, DCAF7, NKAIN2, ZNF787, C9orf85, ZNF706, DNAJB11, IFNG, GABRA3, CRACR2A, COX7A2, FBXL6, ARHGEF7, TAS2R42, ILKAP, TAS1R2, ATP6V1D, MTERF4, PKP1, NFYB, ULBP1,
LHFPL1, GADL1, GRHL1, RFX3, WTIP, CENPN, GLOD4, RMND1, ZNF148, NEGR1, ASCC2, FAM110A, CEP55, ABHD16A, EMC3, VPS4A, RPUSD1, TCEAL5, URI1, STC2, B3GNT4, SPRYD4, MZB1, N4BP2L2, KCNU1,
EIF2B2, PLA2G15, CYB5B, PTRH2, PRKCI, PAOX, ZDHHC21, MACIR, FAM241B, SLITRK5, RPS6KB1, XDH, SNRNP27, ZKSCAN8, SHPK, CSNK2B, PDC, PCNX1, OTULINL, CSRNP2, KRT12, CPPED1, TMEM9B, EPN2, PCYOX1,
ISCA1, SEC63, MAPK8IP2, MAPK1, SHTN1, CDH4, SCYL1, NKAP, YIPF5, FEM1A, ARK2C, SACK1G, SHMT1, POLR2K, C6orf141, ZFAND5, EPHA3, COMMD4, ELF2, XPO7, QTRT1, ANKRA2, SDHA, ALKBH2, BTK,
C11orf97, MIOS, CCDC137, A1CF, MMRN1, PAPSS2, EDF1, TMEM236, CLSPN, ATP1B1, SLC17A4, ATP6V1A, ZCCHC3, PPP1R9B, PKP4, SIRPA, CAMK2D, FBXO6, KLB, RAMP1, RAB24, ILF2, CCDC54, ZXDC, MIS12,
CCDC148, COCH, DOK3, HRAS, FBF1, DPH7, FBXO46, SH3PXD2A, IKZF3, ERLEC1, CHEK1, RETREG2, CYP3A5, CCDC42, CHCHD6, DNAJC10, ANAPC16, SIDT1, PINX1, RBCK1, RNF2, ISG20L2, HGF, HACE1, FAM149B1,
BLCAP, KRAS, GFM2, SAA1, C8orf34, SPPL3, CNOT1, PAK3, TARM1, LPAR3, KLK7, HBS1L, NAA40, EPM2A, RILPL2, RXRB, PPP4R3B, TAF9, TRPC4AP, ADGRG6, UCMA, NXNL1, SNU13, GTF2F2, SRSF6,
PLPPR1, CLDN19, DNAJC16, GARIN5A, NRAS, METRNL, SEC22A, TOP3B, HOOK2, VPS26B, IFT52, PTX3, FSTL3, LMO7, ABCA8, AGPAT5, NCBP1, MYL6, SLC2A3, MRPL37, RUFY4, FBXO21, PDE3B, SLC35D2, TAOK1,
SORBS2, MXD4, HIP1, POLR2A, UNCX, SLC75A1, HAUS8, RCC1, PFKL, EXOSC6, CSF3R, HSD3B7, PPP1R7, TNR, FAT1, TFDP1, HLCS, RBM15B, ATG10, SH3BP1, CRTC2, NEURL1B, SLTM, ZFP92, HOOK1,
KLRG1, CPXCR1, HSBP1, GORAB, C1QTNF7, NR2F1, CORO1A, KCNV2, HNRNPUL2, LCMT1, RTP4, HOXD1, CBX3, TOMM6, CYP8B1, TUBE1, EGLN2, MLLT10, PRKCZ, HEMK2, PLSCR3, TGM5, DIO3, NOL11, PRKAR2B,
CREB3, VPS16, MYBL1, ANKLE2, RGS18, FGD2, TMPRSS11E, BNC1, RPL22, CFAP53, MED23, ALCAM, RDH12, H2BW2, CCDC39, CENPT, RNASE6, PLXND1, KIF6, MBLAC2, MANBA, NABP2, GALNT18, PECR, MCEE,
ZDHHC5, DNAJC24, CCNE1, ECHDC2, NAA60, PTH1R, NMT2, SYT17, TXNDC9, RUNX3, TMEM138, DPY30, ACTN4, VPS28, RREB1, AUP1, CMTR1, SLIT3, ADGRA2, RAX, KIF18A, GABRA2, SLC4A10, EDAR, ADD1,
SIKE1, GPR85, URB1, EIF2B4, SMPD4, IRF4, KLK9, YAP1, NSMCE1, MGAT5B, RAB23, YIPF4, PEX3, SMOC1, SSR3, ZDHHC6, SLC35E1, ERC2, AIF1L, PLAUR, GTF2E1, COMMD10, RCSD1, CARM1, ATP2B4,
PRELID2, VPS26C, NOP16, KCTD18, UBE2C, MATR3, HDAC4, AMMECR1L, PCDHB1, YPEL1, MACROD2, MRPL11, EFNA1, FBXO45, FOXJ3, OR2T1, LRRC57, TUT7, NCALD, IKBKB, USP46, CHMP2B, GRAMD2A, TRHR, RARS1,
RBM26, NUCB2, VPS35, HOXA7, PTBP3, TMC1, SERP2, ZNF652, AP4S1, SERPINA6, SRR, DUS1L, MORC2, NECAB2, MATN2, STARD7, PXDN, MMP12, TRAF1, TRAPPC6B, CCN3, FAM110C, CFAP251, CSNK2A1, KCTD4,
PATJ, NECTIN1, B3GALNT1, GNAT3, CRNKL1, LPL, NEK8, NCAM2, TSNAX, GARIN1B, RAB27A, MYH11, STRA8, PRKD2, KCNC4, LCK, AASDH, AP5M1, SLCO2B1, CCDC169, FGF21, SLC25A35, DNAH8, ARHGEF28, CCKBR,
ITGB3, ITPKC, UBIAD1, CALHM5, PCF11, TFPT, LSM2, XPOT, HSD3B2, CD2BP2, SGIP1, GATB, CFAP68, GMIP, PALMD, LRFN4, MIS18BP1, ELK1, PIBF1, USP1, LRRC73, TPX2, POC1A, PPFIA2, COMT,
CD5, TMEM128, MMP20, LIM2, MPDZ, LACTB, KPLCE, STIM1, YKT6, SELENOT, USH1C, CD28, FCSK, RSBN1, MED30, NFU1, ACSS3, FBXO16, RSRC1, GBP7, TEX10, TRIM42, TPP1, HEATR1, PPOX,
ASH1L, NAA20, DDN, CPD, DHX30, C2orf68, TSSK2, ENTPD6, ELMO2, BUD13, IRX6, RAB30, TLX1, KRT34, PCDHGA7, SWI5, TMEM40, YBX2, ANKRD13C, SNX12, ADGRF3, RAD18, TNPO3, MEAF6, POMK,
FBXL16, TEX12, SMIM8, EPHB4, ABHD17C, XTBD1, ASTN1, VTI1B, HINFP, LZTS1, MED26, BBS7, SNX10, EFL1, MICAL2, SLC39A11, RNF167, CNTD1, GNPNAT1, NME1, CREM, PUM3, USP10, TWSG1, EPS8L1,
CWC25, ZNF474, APOOL, ARMC8, KNG1, ESRP1, TOR1A, KCNK4, OMA1, CNGA2, NOTCH1, TRIQK, CD247, TSC22D2, TNFSF4, CCL4, PLCZ1, CHKA, ZP2, GDF9, PRR12, CPE, DDOST, GNB1, IL27,
TSPEAR, DIABLO, SCN11A, PEX5, SSX2IP, NTAN1, TRPV6, NPTX1, BKGD, SMPX, CFTR, CDKN2C, COG3, STUB1, TPM3, HTR3A, PLSCR4, DLG3, TEFM, CHD4, MEPCE, JUNB, CNOT7, SBNO1, CXCR5,
ACKR4, NOL4L, GPRIN1, RNF121, ARHGDIA, SENP3, DUSP18, PYY, GNPAT, NEURL1, IRF2BP1, DDX27, GLCE, VPS11, HCAR1, SOAT1, GLB1L2, TSNAXIP1, BOP1, FANCE, SLC52A2, TSSK3, CLEC1B, CDC34, DDAH2,
TMEM52B, ZNRF2, ATRIP, LOC728763, FGF5, BMP1, UBE2Q1, TRMT5, CCDC181, POLR1B, SLC25A44, FGR, LRRC45, EIF3I, CELSR2, CDH16, DGKG, GRIA3, MAPK9, CMBL, ZNF174, ZNF316, CCHCR1, IQGAP3, MAGI3,
PCGF1, EFCAB11, B4GALT6, ZNF623, OR13G1, SUPT5H, RGS14, RCOR1, ZNF473, TIMM17B, G6PC2, INTS6L, CXCL13, ZDHHC13, FAM124A, KCTD6, LPAR4, TGFBR1, MDFIC, TSPAN13, BID, ZNF846, CA5B, AP1G2, SIRT7,
MFAP1, PCTP, KDELR1, ARF3, C3orf18, MBTD1, TTC29, MCM2, SLC1A1, TMEFF2, ANAPC13, RCC1L, LPCAT3, MEA1, THAP2, RTF2, CLIC5, AQP11, CLDN6, LANCL2, FETUB, TAFA2, WSB2, TAS2R39, LRRC41,
POLR3C, CFAP298, FANCI, MYO9B, MYG1, AP3S1, DYNC1LI1, SLC16A14, MYH4, MAPRE1, CPA3, MED24, SPACA1, ERP27, CALR, GRB7, MMP23B, SYNPR, FOXB1, BRINP3, GCKR, TMBIM6, DNAL1, CLIP4, SLC30A7,
PROZ, ODAD3, FILIP1, TECPR2, CCSAP, SPRY1, METTL6, BCL2L11, LYZL4, SSNA1, AP2M1, IL24, ABCC1, OCRL, RPS25, EDA2R, CENPE, RIOK3, GALK2, CRIPT, THRA, FAM171B, TOX3, MRPL27, BZW1,
CCDC60, ABCE1, VEGFC, ADGRG2, CASP7, UGT2A1, IL18BP, NSUN6, HNF1B, TP53I11, CLOCK, GABRB3, SBDS, CPNE6, SPATA19, LINS1, ZNF18, MARCHF6, PIK3R2, ESS2, GATA3, RMND5B, ARPP21, PBX2, ENGASE,
NSG2, ABHD14B, PRPF39, ACP2, CCDC83, SLC10A7, PPP2CA, SLC26A2, PLIN2, OS9, POLQ, CCL19, OSBPL10, ATL1, PAFAH1B2, PRSS45P, ALKBH8, NUF2, PDZRN4, TARDBP, GNG2, DNAJC8, KRT23, ELOA, SAMD12,
MAS1, POC5, PFDN1, UTP4, TECTA, C12orf71, ACKR2, TBC1D13, HOXB3, NLE1, FBXO41, CPLANE2, TMED1, LOC102723545, GNAT2, DUSP26, PAICS, AP2S1, DDI2, PTPN1, B4GALT3, VPS54, RNASE2, CTC1, SNAI2,
PLEK, B4GALNT3, C12orf57, SYCE3, ZBTB33, RHBDD1, HSPB2, RPN1, NUP43, SPACA4, INTS7, VPS53, ATP6V1F, LMBRD1, COA5, AP4B1, CACNG8, PLA2G5, S1PR4, ZNF250, TSR3, PRR23A, CTDSPL2, APLP1, INS,
OTC, KRCC1, GDPD3, RSPH4A, SNX18, PRRG2, SYNGR3, CCDC17, STUM, NRN1, XYLB, PPP1R9A, XRCC3, TMEM183A, GUCA1B, NHSL1, RARB, AMDHD2, XKR8

Low expression (735):
SLC35E2B, METRN, CRPPA, MAP7D3, SBK3, TSTD2, STK24, GPAT2, SLC20A2, CFH, LGALS3BP, FAM163A, SLC38A2, C9orf50, ZNF567, CRBN, PHF5A, FITM1, AKAP12, STK33, INTS4, OXA1L, DEPTOR, H1-6, NDUFAF8,
MRPS11, ZNF251, PIRT, MRPL13, OR52B4, DISP1, TPRKB, OR51E1, HIVEP1, UTF1, PRDX1, ITGA5, CLEC14A, PLIN3, PTGDS, NAXE, VSIG10L, CARMIL2, SORBS3, ZNF559-ZNF177, CARNS1, MBIP, PAK4, FABP12, NMRAL1,
SLC12A3, PPP1R21, LAMP2, NR1H2, ZBTB7B, MYF5, NTN4, RNF8, CLEC10A, SCRN2, USF3, SLC30A10, TEDC1, KLK6, VWA8, TMX1, ADSS1, C6orf120, IQSEC3, SEMA3D, SAT1, NTAQ1, AWAT2, HEMGN, HORMAD1,
SIT1, RACK1, TMX3, AGTRAP, DRC11, DNAJC5B, SYDE1, ITGA7, CDT1, DRAXIN, SNUPN, THNSL1, IFNGR1, PCOLCE, SOX15, C1orf198, HPSE, NSD2, SCAMP1, STIP1, UROD, PDCD6IP, COASY, TTPA, HOXA10,
ITGAX, DDX17, TSPAN8, PPIE, CAVIN4, CD151, GUCD1, CENPO, KCNG4, ACBD3, ABCC4, SLC25A42, POLDIP2, STRIP2, OR10J5, SORD, OR52H1, CFAP161, TMEM250, PCYT2, MRPL24, P2RY13, NDUFA8, CCDC61, EVA1B,
AIG1, TM9SF4, IDO1, MSI1, RTTN, STBD1, CIB1, TIRAP, KIF13A, DNAAF9, MPZL3, PAPPA2, RPS6, EMC8, RNF112, UBE2D1, ZCRB1, ELOVL5, ACADL, SLC10A3, MMP2, MAF1, LRG1, LGI3, BEND3,
ADAMTSL3, TJP3, ODAM, SLC39A2, CENPP, TMEM169, RINT1, H3C15, HUS1, MKRN3, ANXA4, GSR, HCN4, CCDC97, CD55, CHCHD7, SNAPIN, CHCHD3, TTK, PHACTR4, MRGPRX1, RBM48, LRRC10B, FAM184A, ZIC5,
SH2D3C, SCGN, PMP22, ITFG2, KRT31, BRDT, ISCA2, LYZ, KLF15, SFXN5, TUBB1, PATL2, SEC24C, ZC4H2, DNAI2, SYTL2, C2CD4A, EPAS1, CLDND1, GLRA1, MUL1, C11orf52, JUP, TYMP, DIP2B,
ADHFE1, PLCB4, EIF2S2, ARHGEF10L, LPO, RIC8A, CHCHD10, CYP27A1, COX7B, OR10Q1, SHD, CDC26, SERPINF1, CDR2L, ZBTB12, KLF3, RCAN2, VWF, RIN2, OSTF1, SCN1A, KCNMB2, BAZ2B, PSEN2, SREBF1,
UBE2U, KNTC1, FRMD4B, UQCC6, VSIG2, CBX8, CTDSP1, PDCD1, CCDC120, KRTCAP3, TSPAN12, NHERF1, CACNA2D2, GLB1L, DENND5B, DNAJC19, HEMK1, OARD1, PKP3, WDFY3, MPHOSPH10, LTAP1, LOC102723903, CDR2, TNS2,
MSS51, MUSK, PEX13, ITGB1, TPRA1, RPS20, COL13A1, CD14, HYAL4, RUNX1T1, LAMA3, ITGA8, BEND5, RASAL3, MYO1A, GRM6, TLCD3B, AGXT2, CDH1, CYP2R1, HJURP, NAGS, DOCK11, GNB3, TBC1D9B,
MS4A1, TIMM8A, KCNJ8, GLUL, TANGO6, ATP11C, KCNIP4, TRIP6, SOS2, RP1, SLC39A13, STPG4, CLDN4, ADGB, MITD1, KCTD20, MORF4L1, CETN1, ARPC2, TAS2R46, RPRD1B, CFD, OR1J1, CCM2, TREX2,
ANXA5, FGF16, ATXN7, COL11A2, CHRNE, PPP2R5D, CAPN2, ZCCHC17, PRCC, ERMARD, VIM, TM2D2, PDP2, HDLBP, FREM2, SUFU, LINGO4, VWCE, ZSCAN5B, OPALIN, NSMAF, USP33, FMO3, PLAAT1, CFAP126,
FA2H, SAMD10, GYG1, ZNF579, SEPTIN4, SPICE1, CNDP1, MARCHF8, RHOA, SLC25A39, PRPSAP2, PANK4, BCL6B, ZBTB7A, STARD5, TIMP3, ENPEP, PSAT1, TMEM151B, PIR, SERPINB1, SPECC1, SUCLA2, SNX19, ADGRF5,
PRDM11, FUNDC2, GP2, PHOSPHO1, ZNF276, PAQR5, SUCLG1, LY6G6D, CDADC1, MAGEE1, C11orf65, LPAR6, LIPM, KRT222, TMEM67, SOD3, CNN3, WIPI2, PRPF18, MAP2K6, PARPBP, CA14, CTSV, TMEM232, DNAJC25,
TALDO1, GLRA4, MAGEA10, UQCR10, PIP5KL1, MSANTD3, GTSE1, PNKP, CEBPG, CCN2, RIMOC1, H2AJ, ESYT1, CPED1, WIPI1, PTAR1, NFATC1, CD63, CLUH, ZNF827, C9orf72, FNBP1, PALS2, LGMN, DLEC1,
ATG3, FN3K, FAM170B, UBA3, G6PD, EIF4B, PCBD1, SIK3, TTLL10, NFATC2, NIPSNAP2, CNNM2, TCERG1L, SHLD2, BPNT1, GGCT, SELENBP1, ITGA3, FAM209B, FAM227A, TEX47, PTGER1, OIP5, EPHB1, ARHGAP12,
ACSF3, FPR2, LONP2, MLPH, C6orf136, ZNF426, NUS1, PSMG2, ZNF454, FADS6, FKBP9, ACSL3, HADHB, ZNF622, PKN3, SFR1, CASP16P, GID4, DCX, ECHDC1, TPST2, MARK4, TMEM200A, PAQR7, PCDHB8,
LOC101928991, SGF29, INKA1, ARHGEF15, SSPN, SP1, PPA1, GZMK, SCN4B, RBM27, NDRG1, KCNA2, TRIM66, TNFAIP6, TSC22D3, GP9, PPP2R1A, RBPJL, TCF7L1, NUP54, SLU7, WDCP, ARHGEF10, TMEM89, UGT8,
INPP5A, PREX2, MVB12A, DBP, ITGB4, PDGFRB, IL7, LRIG3, ADAM23, FBXO32, LRRN4, KLC4, PLEKHM2, EPS15, NPC1, PXYLP1, CPTP, SESTD1, HSPG2, NDUFAB1, ELOVL6, PAQR8, SDAD1, FAF2, CFAP100,
SGK1, SEC24A, PLEKHH1, KIF5A, STAT4, GOLPH3, TNNT2, RASSF9, GABRG3, PIP4P2, TCHP, CCDC184, EPB41L3, FANCC, NRIP2, SELENOV, CPEB2, NECAP1, GOLGB1, PADI2, CHURC1, CELSR1, PFAS, CTNNA1, SLC26A3,
PGM5, MAP3K6, DDIT3, GJC3, GTPBP8, RGMA, TEX9, AHNAK, CBR3, C9orf152, RND2, USP9X, FBXO31, ASAH1, TMEM185B, PLIN4, MRGPRE, STX16, COX4I1, SDHD, PRAM1, DUSP2, LRRC8C, ENPP2, VAT1,
NDUFA12, CCR10, NLRP3, NOP10, ZDHHC16, LMF1, SOWAHB, SYNE2, CLIC4, AEBP1, ADAMTSL4, TOMM34, FAN1, NIPA2, SEMA4C, SEPTIN7, FRYL, TSLIG2, GPATCH11, CTIF, SNAPC4, HVCN1, FASN, EYA3, TRIM68,
CLDN11, TMEM65, STX6, ULK1, COL4A5, PPHLN1, KCTD8, GALE, PKNOX1, RPS18, CLVS1, KCNH6, CFL2, KIFC3, FGF8, ZMIZ1, GFRAL, CMPK2, N4BP3, ASPNAT, TUBA3E, SRP68, SMARCD2, GOLPH3L, MSL1,
TMEM95, NDUFAF5, ARHGAP30, ZSCAN22, SACK1D, SIAH1, PTH, RAD9A, SHE, LGI4, PLEKHA8, SMARCA5, PSMB11, RAP1GAP, DARS2, TNS1, CAVIN1, RAB33A, ITCH, DSE, GNL2, TRMU, DOK7, ELOVL1, MAP4K4,
PLCD1, MOG, PSMA6, PPP1R14A, HAUS1, CDYL2, TMC6, ABHD10, RAD50, TMEM62, ARL2, STK36, ZNF274, NDUFS1, CLSTN2, OCIAD1, TBX2, AFP, SLC7A6, MAVS, ONECUT1, CLDN5, BCL2L1, NDUFA10, SYNGR4,
RECQL5, PFKM, TIFA, USP8, ZNF764, PTPN13, MRPL1, SNX14, S100A1, SPATA3, LYNX1, CA2, EYA4, SLC25A12, PPP3CC, SERPINH1, MZT1, OSBPL9, ELP1, SIL1, FBXW5, DLX4, CLDN22, NFE2, LHFPL6,
PARVA, STAMBPL1, NALCN, SLC25A17, TMEM81, FYB1, DNAAF2, ACSS2, ISCU, RBMS1, OR6N1, CRYAB, FKBP7, CSRP1, LAMC3, LPXN, PSIP1, SIRT4, SRGAP1, KCNJ10, SAR1B, NBAS, DOCK6, CYB5D1, MEIS3,
PCDHGB3, PDXK, PPTC7, MYH13, MEP1B, DTWD2, TXNRD1, PPY, NFYC, CWF19L2, NR5A1, NAA30, SLC25A27, NRG3, PHGDH, SLC38A1, TAF1D, TMF1, RAB37, SNCG, GATM, ANKRD34B, PYGB, KCNH8, FERMT3,
SPAG6, RPS4Y1, OR4K5, CHD6, CUL4B, PROCR, GSN, MOV10L1, CREBL2, MTM1
